Set: JURKAT (part 2 of 2)
Species: Homo sapiens
Database: Harmonizome dataset COSMIC Cell Line Gene Mutation Profiles
Description: Human T cell leukemia, established from the peripheral blood of a 14-year-old boy with acute lymphoblastic leukemia (ALL) at first relapse in 1976; often this cell line is called JM (JURKAT and JM are derived from the same patient and are sister clones), occasionally JM may be a subclone with somewhat divergent features. (BRENDA Tissue and Enzyme Source Ontology, BTO_0000661)
Set type: cell line
Association: gene-cell line associations by mutation of gene in cell line
Measurement: gene mutation by data aggregation

Genes, continued:
CHAF1B, CFAP100, RASGRP2, C1QTNF6, SNX20, CHRDL1, SREBF2, ASPA, KHDC1L, PPP1R42, OLA1, HDDC3, ARL2BP, BBS2, PCYT1A, MTSS2, TANGO6, RPIA, USF3, CENPM, CYP4F3, REEP6, TRIM68, NUPR1, NUP35,
ZBTB49, PLXND1, VPS33A, ME3, APOBEC3G, SUDS3, SLC9A1, BNIP2, USP39, HM13, BBC3, TRIM25, SBNO1, CST9L, TRAFD1, RSPH10B2, FANCE, CAPN12, FBXW11, SOHLH2, TRIM28, TMEM144, PARS2, SPEF2, RPS16,
FNBP1, ZNF17, ALG2, TNF, CDK1, PDCD1, ZNF30, TTLL13, RIT2, CDHR4, ADGRG3, TJP2, ZNF169, DRC12, MET, PM20D2, KPNB1, ZFP36L2, HELZ2, DHX37, CCDC87, SUSD2, REC8, IL10RB, MTMR9,
PCDHB7, DNAJC5G, CDK20, OR2AP1, STIM1, UBQLN3, FMN1, ATP13A2, TBC1D10A, PDE4A, MASP1, BSN, CNN2, SPACA4, ZP3, ALAD, SLC7A6OS, PRDM5, ATP10B, OBSCN, CDCA7, EFNB1, AGBL1, KLC4, DDX60,
SULT1B1, ALPP, SCLT1, INPP5F, SLC22A11, CHRNB3, FLOT2, HSD17B8, STAMBP, ADAM20, KLF2, SPTA1, TRIML2, TEP1, SLC44A5, MAF1, CDC6, TCTA, CBS, ITM2B, USF2, ASAP1, ZNF345, KAT8, ZMYND11,
POLR3C, SEZ6, RABGGTB, FASN, KDM8, ANKRD28, TCTN1, MAP7D1, UPK3B, APEX1, COL7A1, DPP7, MEF2C, LAMC3, PMS2, OR4C13, SLC12A7, MAP1A, LOXL4, ABHD2, KASH5, ENPP6, PRUNE1, RAET1G, CCDC142,
BTBD2, AVPR1B, TMOD4, CLDN9, RELA, FRAS1, MAP2K7, TYRO3, POLM, PSMC6, ITGAM, RAB15, COL9A2, NDOR1, ARMC8, UNC45B, HELQ, TUBA3E, ZFR, CACNG2, OR1L4, IRF7, CABLES1, CACNG5, SNRK,
SLC16A5, ZFP64, DNAH7, EML3, CDKL3, APOH, ANKRD30B, MRPL4, FOXI1, YWHAB, HSP90AB1, DDRGK1, GRAMD2B, AXIN1, ZFHX4, MKNK2, RAP1GAP2, MAP1S, GPATCH8, CPA5, ZPBP2, HSPB8, MEGF8, FHAD1, DOT1L,
SH3BP1, RPRD2, CEACAM5, RASSF7, EDAR, GANAB, PTOV1, FAM171A2, CCDC92, UNC13D, TMEM39A, EXOC7, SERP1, TMEM132B, ATXN7L2, OTOP3, KIF2B, RILPL1, DLAT, IFIT1, MKLN1, SLC22A5, CALCR, NLRC5, USP54,
NXPE1, EGFR, INPPL1, NUAK2, EIF2B3, ZFHX2, TACC3, ARID3A, GGT5, SELL, UBASH3B, NABP2, ENOSF1, B3GNT8, RNF34, MAPK3, GON4L, CCDC136, CSN1S1, KIF6, SLC10A5, NT5M, TECTA, AHI1, HMBS,
FBXO7, METTL13, ANAPC1, CACNA2D4, PCLO, ENO2, NAA80, HASPIN, MAEL, FGR, SCARF1, NEU3, CCDC157, SRGAP1, ZNF311, CEP295, PAG1, PRKCD, FCHSD2, COMMD4, PEAR1, IRF1, FICD, FLNA, RXRG,
ABHD8, CLSTN2, PCDHA3, ASAP2, KLF9, NFATC3, FBXL18, LILRB2, ERCC1, ATG9A, ITLN2, CARD11, KCNT1, DELE1, PCBP4, PCDHA12, LRRC43, TREM2, PNPLA2, TRAF3IP2, PCDHGA7, ZDHHC8, ZNF574, FBXL9P, ADAP1,
HIF1A, HTR3C, TAF15, NRP2, GREB1, SPNS2, VANGL1, CEACAM18, LOXL3, SEH1L, PPP6R3, IGF2, TNS3, PRKCH, CDHR2, WDR59, ABHD11, HAMP, CUX2, GPI, SIDT1, MYH2, DDX50, MELTF, ST3GAL5,
HCK, PGGT1B, ADAMTSL5, SYNC, HCAR3, SRCAP, ZNF432, CTRL, CRNN, CEP164, CAMLG, MADD, TGM6, RALGDS, SCAF1, ZNF276, ATAD2, MYO1G, LCK, IL1R1, CH25H, HGS, KANK2, DAG1, OR5K2,
AFAP1, ARL16, RYBP, GPD1, PDE7A, RAD18, ANO1, KANK1, MAP2K5, FNBP1L, MVP, ZMYM3, HSPA5, MRTFB, NAA35, ACD, DDX11, CD7, UMODL1, PLAAT5, HNRNPA1L2, ADH6, KIAA1614, ZBTB11, MAD1L1,
RABL3, MUC20, SSTR1, MYF6, INSRR, RCN3, POC1A, LCP2, SEPTIN2, ZYX, POLR2I, ESPL1, PRODH2, MCTP2, CEP78, COL6A5, SLC35A2, CSTF3, NLRP12, TTC21B, BCL11B, SZRD1, TAMALIN, CDC14A, RECQL5,
EIF2B5, CIMIP2A, NSUN5P2, TTC3, FBXL22, RPS6KA5, FOXP4, FAM117A, KNL1, NTRK2, TAF6, NUP88, JADE2, XPOT, BAG4, LCA5, INCA1, BUD23, CRYGC, CELA3A, ATP13A4, CSMD2, PLA2G4F, ABL1, RDH5,
MFSD8, MMP24, TTC14, VWCE, ANKHD1-EIF4EBP3, BMAL2, MXRA8, RMDN1, PDE3A, DEDD, GPX1, TRPC5, PRMT5, KLC2, BAG5, TOP2A, HERPUD1, PRMT9, KLK8, DHX29, ID3, KRT83, METTL6, PRICKLE2, MLKL,
PPP1R13B, ADCY7, STOX1, NR3C1, PRMT6, PBXIP1, ZNF519, CLNK, TBL2, CCDC74A, MED25, NELFB, ZNF420, WNK4, HOMER2, CCR3, ADAMTSL3, UPK1A, FIG4, LRRD1, SUSD4, BTBD9, NCLN, PCBP3, OR2J2,
CABP4, LIMS2, CDCA5, CASR, TMEM143, TSLIG1, IGSF8, ARHGEF2, ZIM2, TLR10, COQ8B, HNRNPLL, TDRD5, PRSS36, CD1C, THRB, PRKCE, CDC42EP3, ATP11B, OGDH, ZFP91, ATP1A2, STAT5B, DRC5, ITPR1,
PKD1L3, TPCN1, ANKRD36, SLC44A2, SYVN1, BAZ2B, DNAJB5, GSDMB, DPF1, METTL4, ENAH, SLF2, TIPARP, CCDC9, LRRC14, SNX15, CHAF1A, SERGEF, NUCLEOLIN, FADD, TMX2, DUS1L, PRKD2, ARRB2, FAM9C,
ERBB3, NEBL, SEC16B, EIF3D, TMEM41B, SPSB2, PLPPR4, B4GALT7, OR10V1, ZNFX1, IL31RA, IL21R, ADAM15, GCG, COL6A1, VPS13A, PRRT3, GAST, AP2S1, DLEC1, HADHA, IGFALS, PDIA6, SUPT16H, NR4A3,
ARID1B, SLC39A4, CTNND2, RGL2, KCNB1, BOD1L1, ZRSR2, SULT1C4, INCENP, CDC42BPG, PRMT8, PLXNA2, HIC2, GNAZ, VRK2, KRT78, PTPRH, HK2, RRAGB, CTR9, PAOX, GADD45GIP1, KIF14, KIAA1586, CUBN,
USP22, HNRNPUL2, ACAD9, CD1E, CCDC191, SPTBN5, FBLN7, PDCD7, HAS3, EML6, ATF5, CBLB, CR1L, TCHH, ZFAT, EWSR1, C3AR1, PLEKHH3, PNISR, SPAG7, TXNL1, CLEC4M, DDX41, SVOPL, DPYSL4,
RNF25, MARF1, ANKFY1, ABHD16A, NFATC1, TMEM200A, PIGQ, POTEI, GLS2, KIAA0753, HABP4, THOC2, RAP1B, ESM1, FARP2, RNF168, ABCC3, TELO2, EVI2B, CSRNP3, PHF23, SPATA31B1P, NDUFA8, CECR2, VPS13D,
ASB17, CNTN1, CCNL1, BGN, CHRNA9, SLC9C1, ELL3, SMARCE1, AMBRA1, CACNA1S, CYLD, LIMS1, RILP, CPED1, UBE2G1, RYR1, STOML3, FRMD5, LGALS1, KCTD15, KRT17, TMEM139, ABL2, KRT2, BZW1,
PRR5L, MAPK8IP3, ERICH6, STX17, RXFP4, SOX4, FARP1, PREP, PSRC1, KCNN3, UGT1A5, CLCNKB, IDUA, HMGCR, TICAM1, BLTP3A, FKBP4, PSMB2, DAND5, MFNG, SMG1, POU4F2, ABR, RAB11FIP4, RBM39,
TBC1D9, UBE3C, IDE, NPHS2, PLK3, RNF43, IL27RA, COPZ1, SLC23A2, MYH9, ZDHHC21, XBP1, HYOU1, ADGRL2, ZNRF3, BRD2, RAB40A, PARP4, RIMS1, GDAP1L1, RTP3, HRH3, USE1, LRFN1, MST1R,
MRPL50, RNF215, CERCAM, SH2D3A, SMC3, RELL2, RAB8B, PIWIL2, MYOM3, LRPPRC, CHTF18, NPB, CILP2, DHTKD1, B2M, PRKD1, LTBR, MICALL1, GAN, IFIT5, ZNF587, SCARF2, EPAS1, PXN, CYP2B6,
LITAF, POLR3B, POLDIP3, SUSD3, CCL13, ADGRL1, SNRNP200, TOR1AIP2, PPP1R16B, ADCY2, FCF1, LMTK1, WDR77, NOTCH4, ZDHHC12, TGFBR2, OPA1, ENG, COL5A3, GPRASP1, RFTN1, MPND, AWAT1, TRAF3, FAM131B,
MSANTD4, ISM1, NFX1, TET3, ELF5, ZNF341, TMED4, INHA, ADAMTS7, SLC12A4, PLEKHB2, SPDEF, EPHX3, MOSPD3, PRDM16, CDC50A, OGFR, S1PR2, RNF157, BIN2, TBX10, EIF4G1, EFCAB8, RASD2, RHOU,
TXNDC16, COL15A1, GRB14, PKN3, TMEM50A, MBD6, TTN, DBNDD1, NME6, QKI, TRIM33, AMOTL2, ITSN2, MCPH1, RAI14, ENO4, MAPK11, MCAM, FASTKD5, DMXL2, SHKBP1, PSMG2, CHCHD3, DNAH17, TFCP2,
NGDN, LYNX1, ITGB2, CARS1, NUP155, RABEPK, FRA10AC1, DCAF12, TNFRSF8, PCDHGA3, ZFPL1, MORN3, MICAL1, PRSS50, MRPL45, SLC46A1, SAMD11, SAXO6, SH3TC1, ARHGEF6, ADRA2A, MAGEC1, SLC39A12, CUL4A, KLHL13,
GBF1, NCAPH, NAPSB, MAP3K7, ENDOD1, ABCC9, SEMA3D, RIMS3, TASOR, ALOX15B, DNAH9, BAHCC1, ZBTB12, ZNF683, OVCH2, OR51B6, CDH19, KRTAP10-8, TMEM116, SRGAP2, ALAS1, VPS35, UBTD1, KIAA1328, AGAP3,
ATG2A, NELL1, ENO1, RAB40B, EBF3, FBXW2, CACNA1H, SACK1F, CTC1, TRPM3, HDHD5, PDPR, FANCC, CSPG5, ACRBP, GIPC3, SLC22A12, LAMA2, FAM180B, KIRREL1, AREL1, TBC1D23, NAIF1, BLM, NMBR,
PGBD3, ROGDI, ANO3, SLC47A1, MEGF11, PLEKHG1, MCM10, EZR, PDE4DIP, GRB10, MUSK, TTC9, IKZF4, COL22A1, DOLK, RENBP, SHC1, CDRT4, SPNS1, PLEKHM3, NR1H2, CSF3R, ANGPTL4, CCDC180, ERV3-1,
RPH3A, LENG9, PAQR7, QTGAL, CDC45, PAIP1, MALT1, EXOSC7, HECTD3, TCIRG1, TTLL7, SLCO2B1, MED1, PNPLA6, TTC24, ITGB4, RYR3, NCAPH2, FLT1, PTPRD, TMEM201, TRPM5, OGG1, CDC37, SF3B3,
ARHGAP21, SLC30A8, ERCC6L2, SLC5A10, GOPC, UCP2, RSPH1, MAP3K11, ATXN2L, TOMM40L, DLX4, MAP3K13, TALDO1, CA5A, PCDHA11, PKD1, FOSB, TRIM9, DDX56, PTPDC1, CAMK1D, COX4I2, CEP250, NUP210L, RGS14,
HOXA6, ZNF16, PTTG1IP, COL9A3, RAPGEF6, ZNF266, CDC25A, LAMB3, NXF1, STAB2, GPSM2, CRYBA1, TLK1, TOP1MT, ACSL6, ANKLE1, CRIPTO, PRDM4, KLHDC7B, ARRB1, RAD9A, PITPNM2, NOTCH3, DGKH, RPL23A,
P3H1, GABRG2, SIRT7, TULP4, OLFM2, GPR146, ABCF2, CAMKK1, ATP10D, WARS1, FRYL, S100A16, SIK1, SLC37A1, GTF3C5, OGA, ZSWIM4, SBF1, MPZL2, PRDM15, DDR1, HLA-E, PIK3R2, SCN4A, ARRDC1,
UGT3A1, ITGA10, BRICD5, BAP1, C1QTNF9, TJP3, FAM13A, ABCA7, KCND3, ETHE1, KCNH4, ALOX12B, OBSL1, AKAP7, NGFR, DFFA, OAZ1, MYO5B, ODF4, GATA6, ACOX2, RARS1, IL20RA, EDEM1, KIF11,
LMOD3, PDE8A, COG2, PSMB3, LGI3, PLOD2, KCNJ2, NKG7, APBB3, SEC23B, SLC7A1, THSD7A, LGALS7, WDR49, FLII, IL7R, ETV6, SBF2, UROC1, TTLL5, CCDC15, LRIT1, IRAK2, WDR82, PHF2,
SLC17A6, MAMSTR, IQGAP2, UQCRFS1, NOTCH2, HDAC4, TOM1L2, DVL3, HIC1, DDR2, NOXO1, ATXN7L3, PFKFB4, GPS1, SPOCK2, SLC2A9, CORO1A, KCNU1, SWT1, KLHL20, TRIM16L, PARP3, PLCB3, NINL, RHOV,
ZNF615, KIAA1217, ATRNL1, FAM90A20, PTDSS2, ACADVL, NASP, SERPINA6, NOTUM, FAU, MTCH1, GZF1, CEP104, ZNF763, LUZP1, SCRIB, MPP4, ZNF530, SERPINB5, IGSF9B, LAMC2, PAQR6, KCNV2, OPLAH, CSGALNACT1,
SYT15, S1PR4, SLC26A2, EHMT2, TAF12, SPAG5, KCNK3, PCDH17, TP63, CCDC85B, LFNG, HUWE1, NLRP9, MDM4, CRK, ASTN2, EEA1, LCAT, RAG1, CELSR1, PPIL2, FAT3, SNX32, RABL6, SCNN1G,
IFNLR1, ST3GAL3, COMMD7, CHRNB4, JPH3, TOP3A, FAM234A, IL36G, FOXRED2, PLA2G12B, CEP170, DCHS1, BANK1, DZIP1L, TNPO3, HK1, GTF2F1, SOCS7, ZNF689, CSMD3, ZNF628, LRRC37A3, SLC12A3, DENND5A, CD80,
GPR152, TAFAZZIN, NGLY1, ARHGAP33, ARIH1, C7, TRPM2, REM2, CHFR, TPD52L3, NCR1, LRRC8D, SATB1, CHD4, FBXO47, CYP2F1, TMEM120B, TMCO6, WNK1, HNRNPL, GPR132, TEX10, ZZEF1, RSKR, EHD4,
NOS1, TIAM2, DYRK1B, SLC27A2, TNFAIP3, MBIP, COMT, SGIP1, ARFGAP2, TTC21A, PRSS27, CPEB2, ORAI2, TLE6, ZNF605, SLC7A4, REEP2, TUT7, CAVIN1, MRPL28, VSIG10, WT1, SYP, KCNN1, SLC5A7,
CADM4, BNIPL, ALDOA, JAG1, NPHP3, GCAT, ATN1, PRLHR, ACTL6B, LRIF1, AFF4, CCR2, GRHL3, EXPH5, KLHL29, IZUMO4, THSD7B, RNF208, ZBTB39, OTOF, ZNF473, PRKCQ, AKR1A1, TXN2, CASP3,
CPSF4L, CLGN, CYBA, RBSN, CDK9, ZNRF4, MTHFD2L, ZBTB9, USP31, SEMA4A, SMCR8, MINAR1, ZNF671, UNG, SHANK1, DENND6A, KCNQ4, KDM5A, OVOL2, EPS8L1, FAM111A, SIGLEC1, KRT77, P4HTM, DNMT1,
URGCP, CALCA, PIAS4, SPTLC1, RAB3GAP1, ZNF786, KRT75, ZDHHC1, STK11, POFUT1, PPFIA2, ONECUT1, SLC25A28, TPO, PRUNE2, WDR91, MRPS15, RAB32, ALPG, FCN2, SLC27A5, MAPK14, ZNF324B, FMR1, WWC2,
TMEM92, WDR54, ITK, LCA5L, SLC2A4, SKOR1, DNAAF3, DNASE1, CREB3L4, RSPH4A, ARGLU1, SS18L1, RNF182, FUBP1, PRR12, ICA1, COPS6, ZBTB33, PCSK7, ADARB2, RARA, CFAP74, GPR12, SFMBT2, YIPF1,
PELO, APOL5, TGFB2, GLTPD2, FDXR, ST3GAL2, GOLGA8A, SCYL1, PLXNB1, RNF167, NTNG2, RSAD2, GPALPP1, TRIM47, TEC, PSME4, RPS2, ITGAE, ZNF326, DPH1, GFI1, ZNF622, HECW2, RASIP1, RUSC2,
FAM81B, FZD3, WSCD1, SYN2, COL4A2, ICAM2, BCLAF1, TRAF2, H1-3, CLK2, ADCY5, LILRB5, TUBB7P, FBN1, SLC38A4, CENPC, SGSM2, PLEKHA7, RAPGEF5, NUDT5, FAM163B, GNB1, NR2F6, ELP2, ZNF555,
CHD8, COPS7B, PFAS, MAGEB5, B3GNT7, ZFYVE9, ATR, LZTS1, SELENBP1, MARK4, RBBP4, RAB40C, TIGD3, PKD2L1, CHAD, RAB3A, OOEP, TRMT112, MCF2L, PAK6, POU5F1B, FXR1, GGTLC1, FOXP1, RAF1,
TLN1, CCDC13, ADGRE5, RAB43, EYA4, RNF103, COL4A5, LRP1, PTPN6, TNFSF4, LTBP2, COL24A1, HSPA12B, KLF3, NSFL1C, COL4A6, RNPEPL1, GALNT6, YIPF6, USP34, TUBG1, HSD17B1, PCDH15, ANKRD12, ARL6IP1,
HAUS3, ALMS1, BHLHE40, NELFE, HK3, PIEZO1, CDK2AP2, FBXW12, PITPNA, DNAH5, RPL11, COL13A1, OR5D16, ZNF48, LMNA, MAP3K4, CLP1, APOA4, MIB1, TAS1R3, CCDC28B, SCLY, ZSCAN31, MSLNL, COASY,
ITIH5, GMFG, HCRTR1, WDR74, ZBTB3, NADK, KSR2, WIZ, HTR3E, SNX19, SCN1A, SRRM2, RSF1, STING1, COPS3, TLCD1, UHRF2, CYYR1, BTBD6, NFKB2, PARD6A, ZNF646, MKS1, NFIL3, ARHGAP12,
MYO16, NSG2, CRTC3, CAND2, MDGA2, LIN7B, F12, PTMS, FBRS, EFCAB5, LAMA1, PHLDB1, KIF5A, ANKS3, CASC3, NKD1, DAB2IP, TRAP1, PPARA, PLCH2, AGRP, SDHA, UGDH, FBN2, STX5,
ACSS3, MAU2, LEFTY2, SLC19A1, WDR18, SAP130, RARG, ADIPOQ, ZBTB21, ETV1, TECPR2, NFE2L2, WASH4P, TMEM216, PTPRK, CNOT1, NR1H3, NADSYN1, DYRK3, CTF1, WDR6, BPIFC, SCARA5, ERCC8, RHPN2,
GRK6, ZNF556, SZT2, ONECUT2, PPP5C, UGT1A10, MATCAP2, CYP11B2, STRADA, ZNF831, PAPOLA, SLC27A6, RPS6KB2, MRPL19, SMC2, ZC3H3, EXTL3, PLXNB2, LRRC14B, BANP, RBM15, GUCA1A, DRAM1, PLEKHG4, FAM184A,
RXFP2, MARCKSL1, C2, SLIT2, RBPJ, THAP7, ATP6V0A1, ARHGEF12, SLC29A4, RHO, CAD, CPNE5, NEMF, XPO6, EOMES, PTPRN, KCNS3, LAGE3, ARHGAP45, DPAGT1, UNC79, CNTD1, HIRIP3, OSBPL5, FAM193A,
VARS2, AMIGO3, VWA3B, KIAA1671, PUS10, PHF19, CARMIL3, PCDHGA1, MMS19, PRKCI, ATRIP, SLC25A38, DCST1, EPB41L4B, LHX1, GTF2B, ESRP2, TSPAN4, SAFB2, PRSS22, OR6C6, VPS50, UNC13B, PVRIG, CDCP1,
ZNF491, STARD8, ARID3C, SLAMF9, FSD1, SMARCAD1, SLIT1, AADAT, PRAM1, AQP1, CDS1, CRACD, NTN3, FPGS, RRP9, LILRB4, XRCC1, ACTR10, CUZD1, ANKS1B, ELMO3, RPS6KA4, TMC6, OR6V1, GFPT2,
LCE3D, NOL6, PTPRR, GYS2, C3, TRIM46, ENAM, IRF5, TDRKH, ZNF394, BAG6, ROBO2, POFUT2, PRRT2, GPR4, NPEPPS, TMEM94, SLC35B1, NECTIN2, CTCF, RUNDC1, KCNH3, STX11, DNAJC6, GEN1,
CD2BP2, MTHFR, ZNF623, DALRD3, FIBP, NR4A2, ZNF362, GNE, CD5, NEIL3, DNMT3A, SLC8A2, ATP1A1, CDHR5, CABP2, RBP3, VWA8, NLRP3, EIF3F, MED16, TBC1D13, CIDEC, ZNF687, CDK12, LLGL1,
USP3, TTC12, KIFC2, CCDC106, CHPF, USP7, CLPB, OS9, ZBTB20, MCCC1, ITPR2, GARS1, CSNK2A1, JPT2, GPRASP3, XIRP1, JMJD7-PLA2G4B, PTPN3, TMTC2, PHYHIP, FZD6, SOCS4, HEXD, GP9, TUBB3,
PURB, ADAM10, OTUD1, ANKRD11, FAM149B1, HSPA1B, TRIM11, CSRNP1, ZDHHC14, S100A1, EIF4G2, ROBO3, BMX, ARHGEF1, DLG4, RHBDD3, FBXO40, SDCCAG8, ZC3H13, CREBBP, SCAP, TP53I13, TAGLN2, TMEM169, MIXL1,
SARM1, RANBP3, DLL4, TAOK3, DDX39A, PML, CRB2, MON1B, FANCM, ZNF358, LTBP4, PTCRA, THRA, MSH2, KDM2A, NOTCH2NLA, TENT4B, GDE1, HLX, WNT8B, PPP1R10, FMN2, DEGS1, GALM, MTPAP,
HS6ST1, YTHDF3, GBA1, TSPEAR, CACNA1G, CCDC80, APOBR, RABEP2, ZFP42, SHARPIN, DDX6, LAMA3, GAD2, MYT1, GAS6, UBXN8, TLR1, USP2, TET2, COL11A1, TCTN2, CNTNAP1, GPSM1, TFEB, FN1,
DGKA, LRIG1, SMPD3, BARHL1, CFAP65, FRY, NFATC4, DNAJC13, SLCO3A1, PPP4R3A, GAREM1, ACACB, MSH6, ZNF557, OTOP1, PRMT2, PLEKHO2, GALNT8, BIRC6, HCFC1, ADAMTSL1, DCAF8L1, SLX4, KRTAP5-8, TKTL1,
SEC31A, ADPGK, PA2G4, NCOR1, UGT1A8, ISLR2, CAMSAP2, MARVELD2, SHPK, AP3D1, ZNF678, GTF2IRD1, HSPA1L, ARID4B, SUPT20H, GRIN2B, PPM1J, TBC1D24, LRRK2, MTG1, FHIP2A, MFSD12, LCN6, MDC1, SH2D6,
KAT5, SIRPA, ZC3H18, UNC5B, UNC50, FRMD8, SRP72, LDHD, DIP2B, ADARB1, ANGEL1, FASLG, MACO1, DCHS2, MELK, OAS1, CUX1, EPC2, MAG, ZNF142, ABCG1, NIPBL, RPAP3, DLG1, ARPP19,
PCBP1, MPHOSPH9, YEATS2, XAB2, VWA5B1, CDH15, PGAP2, SNX29, NKX3-2, NT5C1B, PNPT1, ATG13, TPSD1, TCP11L1, PELI3, RUNX1, SDF2L1, CTLA4, LIMA1, TMEM63A, DIO3, TSPAN10, TM2D3, SPATA16, SLC47A2,
KIF5B, TINAGL1, WBP1L, CCR10, RAPGEF4, TDRD9, SURF6, COQ10B, SMARCA5, PLXNA3, FCGRT, SLC23A1, ZNF282, CASP8, GSTO2, ARHGAP23, AGO2, CC2D1A, CDT1, EFR3A, BECN1, MAP9, CPD, TTYH3, OLFML2B,
RAB3IL1, STARD7, TUBD1, RGP1, ZSCAN21, PSAP, MYLK, SON, GPD2, PPP1R18, ADGRV1, PADI4, INTU, SCN3A, KPNA5, CLINT1, CAT, LRFN4, ANKIB1, ERLIN2, PPP6C, ZNF423, SLC9A5, SPATC1, FOXD4L1,
IRAK1, PIDD1, LST1, HERC2, KCNN4, P2RX4, ALS2, SLC25A52, PIP5KL1, SLC25A24, SEPTIN9, TRIM38, RGL3, MTA2, UCHL5, LIN28A, POLRMT, BAK1, PPWD1, MIR3654, DNAH1, TAF5L, KCNF1, ASTE1, SLC4A2,
ANO10, GTF2H4, EPS8L2, ARRDC2, SEC24A, NUDT17, SLC19A3, AHNAK2, NAALADL2, RPLP0, KBTBD6, PPFIA1, ZMYM2, MED19, BCL6B, VAV1, LGALS4, KPRP, DHDH, ESYT1, CNTNAP3B, TG, GSG1, MACF1, RORA,
FZR1, DUSP2, GALNT10, IRX4, AXIN2, LRRC37A2, SLC35A5, CDK5RAP3, PLAGL2, SPTB, FAM78A, CEP170B, NUP214, CTNNA3, LARP6, ZNF707, SYNE2, ZNF91, CTSD, TNPO2, FBXL2, ZNF3, TRIM24, KRT76, NTHL1,
NEU1, APOBEC3F, MYO10, DNAH12, ZFTRAF1, PGLYRP3, POFUT4, DENND2B, PEF1, PSG6, ZNF559, OTX1, IL2RG, TOR2A, OR2B6, TGFBI, TUBB4B, HSDL1, ATP1A3, TSPOAP1, MFSD2B, NOL9, PPIH, MINDY3, GP1BA,
SFXN3, USP42, GATA3, HYDIN, FOXG1, SPATA2L, GOLGA4, IFNGR1, DCAF17, TTC9B, TSHZ3, CCNF, MMP9, ACE2, FREM2, BCAN, CAMTA2, APIP, CD151, RBM14, RRP7A, FOXJ1, TTBK1, SGMS1, GAD1,
THAP9, ZNF143, DCTPP1, ROR2, PSMD1, MGAT1, MAP3K8, KLHL10, MPZL1, AGO3, GPT, TCF12, SCAF4, CUL9, TAAR8, ZNF512B, GZMM, CNTRL, EHBP1L1, ACAD10, NME1, SYNE1, PCDH18, PCDHB14, PTRH1,
SYNPO2L, INPP5J, KNG1, KREMEN1, MED12, GLDC, MUC5AC, BTN2A2, EPHA1, GMEB2, LNPEP, SEMA3B, TM6SF2, ENPP3, SPHK2, MMP11, PEX2, LILRA2, SEMA4F, TPP2, ODAD4, FHL3, RPS3, MORC3, DRC7,
P2RX1, CPSF1, DYNC2I1, CDKL1, FSCN2, ADAMTS20, FGG, AP1M1, SHD, ABCA9, ANKH, SEC23A, DDX27, LRRC25, AHDC1, GLIS1, CDC37L1, NF2, OR5A2, ACVR1, ANKRD44, TAS2R41, SLC25A22, DLC1, SACK1H,
WDR36, CFAP251, ZBTB16, LUC7L, YARS1, MAP1B, TBC1D16, KIAA2013, ITPR3, A1BG, LDB1, NMUR1, CENPT, TYRP1, DKK3, CDC42BPB, CILP, ACAD11, BCKDK, PCDH1, FAM181A, MYO1C, COL6A3, UBA6, FOXP3,
ATG7, HSPD1, LPAR2, KCNH2, SLC4A11, ARSK, CFAP44, OR10H5, APOB, RYR2, UBE2O, SBNO2, COPS8, TBL3, ATG16L2, IGSF10, ZSCAN5B, PCDH9, ZNF146, CTTNBP2, CPLX1, AARS2, MVB12A, SLC22A10, IRAG1,
GPLD1, CCNG2, SPATA21, CHRNB1, SYNJ1, ABCB9, HEXIM2, DLG5, RGS6, OR52H1, CDR2L, IPO7, TRMT10A, KIF23, LETM1, ZNF100, ANKRD62, RPL7L1, CNOT4, ZNF804B, ACSBG1, TIA1, SGSM1, ADSS1, THAP11,
NACA, PPP4R4, KANSL1, DNAJC2, DDAH2, GFAP, CACNA1C, NUTF2, ATP13A5, ANP32B, NPHP1, AK9, CX3CL1, HEATR5B, DCT, SEPTIN11, TNS4, DYNC2H1, SPEG, CSMD1, SRL, SETD6, KHSRP, MAP3K5, MAMLD1,
CHN1, CAPS, PLCL1, GMEB1, SLC5A2, LAMB2, PIGO, MUC2, DOK2, DPEP2, CD46, SLC25A47, KBTBD4, KHDRBS1, NOP56, OXGR1, UBE4A, CYP4V2, FAT1, CCDC50, GALT, PIKFYVE, SRY, THBS3, CEBPE,
SCN4B, CRELD1, ECPAS, RNF135, KLHL18, TUBA3C, ATIC, CRABP2, TRNAU1AP, DYNLT4, ACTA2, LIN7C, UQCRH, PLXDC1, OR2M2, KIF13A, IFNAR1, TRIM40, EVPL, DDX23, RNASE7, CELF3, DCN, ZFP82, OR4A13P,
HYAL4, ADCK5, D2HGDH, RHBDF1, USP29, PPP1R1B, PLEK, FGF19, KPNA2, ASPN, TRIM16, TGM4, CCDC88B, GLOD4, LYPLA2, TBC1D22A, PTK7, DRC4, CYP17A1, ARHGEF26, NXNL1, CLTCL1, NIBAN3, HEXIM1, KCNK4,
SHROOM4, FAT4, ZNF852, ETS1, GGNBP1, PRAG1, AP4B1, ADAM12, WDR62, P2RX5, LYN, DHX30, FANCG, OR4K5, EHMT1, ARHGEF17, APPL1, TBC1D28, NOAZFP, MAP3K12, CHRM4, PEX6, UBAC1, ALDH18A1, TRIB3,
CNPY4, RORC, MED13, ERF, GLIPR2, PRDX3, CHRD, PIBF1, KBTBD12, CELA2A, RPTOR, DCDC2B, TMEM107, HNF1A, POLD2, SLC46A2, RAI1, ZNF236, SCUBE2, AGRN, NNT, IL27, MYO1B, LCOR, TCP10L3,
ZC3H10, TMEM208, ZC2HC1C, VCL, CHMP1A, WIPF1, ISOC1, ERGIC3, POU6F2, ABCA4, RLF, SLC11A1, ACAP2, KMT2D, TBCEL, ADAMTS4, CLEC2L, DCAF11, HDAC10, PHYH, FGF8, CLEC1B, TAGLN, SLPI, SIN3B,
ZCCHC8, USP35, SEC24B, TCERG1, RPSA, GRIK2, FARSA, INTS7, DOK6, SACS, PTGFR, FNDC1, MOGS, TCF20, WBP4, RECQL4, GRID2IP, ZNF526, CARMIL2, TIE1, NLRP2, GMDS, NCAM1, HEATR1, EPHX1,
SF3B1, LRIT2, RIN2, MIA2, TSPAN16, ITPRIPL1, TDP2, ACBD4, TMEM184A, UGT1A7, ANLN, LGR4, TCFL5, SMARCAL1, TIAL1, SLC6A13, NOL8, KMT2A, KALRN, USH2A, NDFIP1, ZNF668, KIF18B, AEBP1, POLR2E,
SOX30, PAM, CLASP1, PTPRB, TAF8, PCSK5, SYCP1, TSC2, CCDC62, RIN1, RXFP3, THOP1, PLXNC1, DUOX1, PCDHB11, ISYNA1, THEMIS, HERC1, EMD, SLC16A11, INSM1, FBXL16, SIRT4, IQCF5, GRM4,
IFI27, PNKP, EIF4ENIF1, ZNF629, TTC38, ZNF701, MYLK4, OVOL1, ST6GALNAC6, SLCO1B3, YY1AP1, SACM1L, RNF123, FOXN4, PCDHGA6, HTRA1, SIPA1L2, CIC, ZNF618, GLTP, RELB, CHST4, SCUBE3, OSBPL1A, ALDH16A1,
ARIH2, RNGTT, EPS8, RBM6, MINDY1, SCO2, VCAN, ABCA3, MC5R, GPC1, NSMAF, KIF9, PPP2R3A, NFATC2IP, DPEP3, CCDC88C, TMEM87A, ERAL1, PACS1, PCDH12, PRKG2, GSTT2, SRPRA, TDRD10, LZTS2,
BRD8, SPTLC2, SH3BP4, GARIN4, ABCB11, MARS2, LINGO1, ZNF439, CTDSP1, PRRC2B, CNPY3, ATG2B, ODAD1, GRIA4, TGM7, NXPH4, ASZ1, TEN1, LGSN, TMUB2, PIGN, TCF7L2, TRPS1, MYOD1, TNPO1,
GGT1, FZD8, CPT1C, CFAP46, LARP4B, PSKH1, ADAMTS17, HECTD1, CD4, IRS1, NLRC3, FECH, PIK3IP1, SLC25A3, OR51G2, HSPG2, ABCA2, ZKSCAN5, NRF1, FANCI, SH3PXD2A, FAM135B, DYSF, NOL11, ALDOC,
LRRC40, SMC1A, EXOC3L1, TASP1, SYCP2, LAMB1, RRP12, INPP5E, PPFIA4, RPTN, MCHR1, ZNF229, CES4A, USP41P, PLB1, GBP5, CHSY1, CIT, PPAN, ZNF616, RASA3, TEX2, VWF, SYT7, KDM5B,
ACSS2, PLEKHG6, GORASP2, CARD6, AFP, KCNMB2, ABCA12, NBEAL2, RPN1, APOA1, ZNF365, TMEM74, GPATCH2, WDR33, TIMMDC1, LRRC49, GLT8D1, INPP5D, IQCJ, PI4K2B, GDI1, PPRC1, SMURF2, PODNL1, SCEL,
SIRPB1, HDAC7, TMC8, GTPBP3, UQCRC2, DAPK3, WNT1, MRTFA, CPN1, NPAS1, SLC3A2, PTPRS, NGEF, ANKRD52, SRR, TMX3, SACK1B
